Organism: Homo sapiens
Source: Enrichr library Rummagene signatures
Set type: gene sets mined from supplementary tables of open-access papers
Resource: https://rummagene.com/

Labelled up (50):
- ABCC5 (ATP binding cassette subfamily C member 5)
- ANKRA2 (ankyrin repeat family A member 2)
- APP (amyloid beta precursor protein)
- BAK1 (BCL2 antagonist/killer 1)
- BTG1 (BTG anti-proliferation factor 1)
- CCNG1 (cyclin G1)
- CCNK (cyclin K)
- CD82 (CD82 molecule)
- CDKN1A (cyclin dependent kinase inhibitor 1A)
- CGRRF1 (cell growth regulator with ring finger domain 1)
- DDB2 (damage specific DNA binding protein 2)
- EI24 (EI24 autophagy associated transmembrane protein)
- EPHA2 (EPH receptor A2)
- EPHX1 (epoxide hydrolase 1)
- ERCC5 (ERCC excision repair 5, endonuclease)
- FBXW7 (F-box and WD repeat domain containing 7)
- FDXR (ferredoxin reductase)
- H1-2 (H1.2 linker histone, cluster member)
- H2AC25 (H2A clustered histone 25)
- HEXIM1 (HEXIM P-TEFb complex subunit 1)
- HSPA4L (heat shock protein family A (Hsp70) member 4 like)
- IRAK1 (interleukin 1 receptor associated kinase 1)
- KIF13B (kinesin family member 13B)
- MDM2 (MDM2 proto-oncogene)
- MXD1 (MAX dimerization protein 1)
- NUDT15 (nudix hydrolase 15)
- PCNA (proliferating cell nuclear antigen)
- PERP (p53 apoptosis effector related to PMP22)
- PLK3 (polo like kinase 3)
- PLXNB2 (plexin B2)
- POM121 (POM121 transmembrane nucleoporin)
- POM121B (POM121 transmembrane nucleoporin B (pseudogene))
- POM121C (POM121 transmembrane nucleoporin C)
- RAP2B (RAP2B, member of RAS oncogene family)
- RB1 (RB transcriptional corepressor 1)
- RETSAT (retinol saturase)
- SDC1 (syndecan 1)
- SFN (stratifin)
- SLC35D1 (solute carrier family 35 member D1)
- SP1 (Sp1 transcription factor)
- ST14 (ST14 transmembrane serine protease matriptase)
- TAX1BP3 (Tax1 binding protein 3)
- TM4SF1 (transmembrane 4 L six family member 1)
- TOB1 (transducer of ERBB2, 1)
- TP53 (tumor protein p53)
- TSC22D1 (TSC22 domain family member 1)
- UPP1 (uridine phosphorylase 1)
- XPC (XPC complex subunit, DNA damage recognition and repair factor)
- ZFP36L1 (ZFP36 like 1 zinc finger CCCH-type)
- ZNF365 (zinc finger protein 365)

Gene set: PMC5364060-NIHMS808256-supplement-supp table1.xlsx-ST1b-G2M Pathways Up - Genes-P53 Pathway
Study: PMC5364060
